# abnormal appendicular skeleton morphology

Organism: Mus musculus (genes given as human orthologs)
Source: Harmonizome dataset MPO Gene-Phenotype Associations
Set type: phenotype
Association: gene-phenotype associations from phenotyping studies of knockout mice
Measurement: association by various assays depending on phenotype

An abnormality of the appendicular skeletal system, consisting of the of the limbs, shoulder and pelvic girdles. (Human Phenotype Ontology, HP_0011844)

Genes (499):
DPPA4, MC3R, HOXB8, DUSP3, FGF10, MLLT3, LTBP3, GNAS, G6PC1, LEP, MYOG, MITF, SRC, FIRRM, LTA, SH3BP2, LMX1B, PHF14, ACVR1, CPAP, GALNT3, HECTD2, TWIST1, AGL, MKS1,
GSX1, NCDN, HOXA10, PSIP1, SCNN1B, PAPSS2, VKORC1, COL10A1, HS6ST1, BBX, LMO4, ARPC2, RLN1, SCX, LASP1, ADAMTS2, DYM, JDP2, IRS1, SUMF1, BGLAP, TGFBR3, NSUN2, BMP5, CYP51A1,
NPR3, DUSP6, SMAD3, MTF2, NXN, FAM20C, NPPC, HSD17B7, SP8, HOXA3, PHC1, SLC40A1, COMP, TNFSF11, IDUA, FAM151B, SLC5A1, ITGB2, PTPN11, HOXB9, EVX2, TCF7, MEX3C, TCF15, MYO10,
RPL38, HSPG2, RCAN2, SLC39A13, MMP14, HOXA4, AMER1, COL11A1, RYK, IRAK3, MGP, PCGF2, RNF2, ZBTB16, CBFB, NPR2, GGT1, SOX11, LGI4, MYO7A, GDF5, NFXL1, TAPT1, IGF2R, SMARCAL1,
IFT25, IGFALS, LMBR1, SCYL1, CCN3, SLC30A5, ZMPSTE24, SSBP3, CREB3L1, GNPTAB, HAPLN1, FST, SOST, NIPBL, RAB23, GAS1, MEF2C, FAT4, DRD2, FMN1, GDF11, NOS3, INPP4B, IFT80, TWSG1,
KAT2A, PTPN2, PLAGL1, RGS10, FIG4, CTSK, EYA1, ASCC3, LNPK, TP53, TGFB2, SIX1, SGPL1, DVL2, PHEX, FOXC1, KIF7, SOCS2, GSN, EBF2, FGF21, FOS, GLI2, GSK3B, XIAP,
NABP2, DLX6, ADGRF5, HOXD12, TAB1, TSHZ1, WNT7A, SHH, SLC38A10, PAX1, SNAPC4, MIR140, LRP5, AKAP9, COL11A2, SOX9, FOSL2, PTH1R, RUNX2, LGALS3, PTHLH, FIGN, KCTD10, GALNS, KL,
HOXA5, EVC2, EN1, ANO6, BMPR2, CPLANE1, SOX5, OPA3, HOXC10, KLF10, ITGB1BP1, ATP7A, PHOSPHO1, WDR19, GRHL3, ARSB, VANGL2, PCOLCE, MATN3, FGFR1, PDS5B, PTCH1, ITGA10, TNFRSF11A, NFIX,
ESR2, GLCE, ALX1, CDKN1C, PTPN9, THBS3, DCHS1, IGF1, TMEM107, TFAP2A, COL1A2, OFD1, HOXD3, FRAS1, DEAF1, JARID2, SC5D, BMP6, SOX13, ALKBH1, FGFR2, RPS7, CST5, ZNF521, SLC6A3,
GHRHR, MXRA7, FGFRL1, MMP9, SOX6, CASR, MMP13, ANTXR1, SP3, TCIRG1, KCNJ9, HDAC4, PSEN1, BMPR1B, HOXD9, TIPARP, LRRK1, GLG1, PRKD3, THRA, GREM1, AGPAT2, BBS5, TBX4, PGAP1,
TBXT, THRB, ALPL, GHR, IL6ST, ATN1, PTH, SH3GL2, HOXC9, RBL1, TM7SF2, TNFRSF11B, EGR2, SLC39A14, TPO, CNN1, CHPF, PDS5A, ROR2, COL9A1, ZIC2, ATF2, ALX4, MYF6, FBN1,
PLCB1, SIK3, PRG4, PITX1, BRCA2, HOXD10, SNAP25, LIMK2, OSTM1, CHST14, PAPPA2, CLEC2D, HOXB7, CYP27B1, POSTN, BAG3, PCSK5, IFT27, PRKCD, ANKH, SMOC1, RAI1, HELLS, TP63, PRPSAP2,
MYF5, STARD10, HOXD13, FSHR, CAV1, RHOBTB3, HOXB4, CSF1R, SPARC, SLC26A2, HOXC8, FLNB, TCF4, DERL2, CD44, MDGA2, INPP5D, SFN, CSGALNACT1, SOX8, PRDM4, BMPER, SALL4, CHUK, IFT88,
RSPO2, TASP1, SCHIP1, EVC, PLXNA1, CYP26B1, KMT2A, RECK, BMP7, KAT6B, RECQL4, GUSB, MSTN, MDFI, DDR2, DACT1, DLX5, DMP1, IGF2, SLC25A21, FGF23, YIPF1, IRF6, EFEMP1, CHAD,
HS2ST1, FLNA, PDGFRA, FGF18, LEPR, CREBBP, TBX3, SP7, CHSY1, FREM2, SLC4A4, COL7A1, CACNA1S, ZEB1, MMP2, WNT9A, PKDCC, IHH, MATN1, CRTAP, P2RX7, VCP, LTBP1, OCLN, GJA1,
SFRP2, RETREG3, GLI3, HDAC2, TRIP11, SH3PXD2B, GDF6, CREB3L2, ATF4, COL12A1, TTC21B, WNT5A, SPRED2, ACAN, MSX2, TRPV5, GSC, ARID5B, LBR, PORCN, NLRP3, DNASE1L2, GNAI3, FRZB, COL27A1,
UNCX, CHST11, TNS3, SEMA3A, GPER1, IL10, INPP5E, FGF9, SALL1, COL2A1, KIF3A, PKD1, MINDY1, MIB2, FBN2, CSF1, PGR, HOXC4, PRKG2, LIFR, MYSM1, CHKB, PIP4K2B, COL1A1, HCST,
DVL3, BPNT2, SCMH1, ACAP3, TBX5, HOXD8, GRHL2, TNNT3, BGN, IBSP, GPC3, LFNG, SULF1, TNFAIP1, SLC13A1, BLZF1, SLC35D1, MAPKAPK2, FSTL1, EBF1, PSTPIP2, TRAM2, ZFAND5, CBX2, SMPD3,
XYLT1, PTPRE, HOXB2, CCN2, BMP4, NSD2, RPS6KA3, SULF2, PHC2, FGFR3, SUCO, MMP16, ESR1, CSRNP1, EXT1, EFNB1, LRP4, ELMOD1, DLL3, JAG2, GALC, DMRT2, TBX15, MEGF8, CTSV,
HOXB5, STAT1, TRAF4, IFT172, PRRX1, TRPS1, SLC37A4, RDH10, VDR, SMARCAD1, ACP5, GPR87, FUZ, TNF, NBR1, LMNA, PTPRC, PBX1, HOXA11, HOXA13, MAP3K4, HOXD11, SPTBN1, TRAF6

Link: http://www.informatics.jax.org/searches/Phat.cgi?id=MP:0009250
